Organism: Homo sapiens
Source: DSigDB
Evidence: ChEMBL activity

Targets (6):
- AQP4 (aquaporin 4)
- CYP1A2 (cytochrome P450 family 1 subfamily A member 2)
- CYP2C19 (cytochrome P450 family 2 subfamily C member 19)
- CYP2C9 (cytochrome P450 family 2 subfamily C member 9)
- CYP2D6 (cytochrome P450 family 2 subfamily D member 6 (gene/pseudogene)): Potency 6309.6 nM; AC50 6309.57 nM
- CYP3A4 (cytochrome P450 family 3 subfamily A member 4)

Compound: lamotrigine
